BBSome (GO:0034464)
Mus musculus, miEAA, GO Annotations indirect mature

microRNAs (18):
mmu-miR-1195, mmu-miR-1306-5p, mmu-miR-139-5p, mmu-miR-223-3p, mmu-miR-3089-5p, mmu-miR-3097-3p, mmu-miR-329-3p, mmu-miR-3474, mmu-miR-362-3p, mmu-miR-362-5p, mmu-miR-509-5p, mmu-miR-5107-5p, mmu-miR-5135, mmu-miR-582-5p, mmu-miR-665-3p, mmu-miR-706, mmu-miR-717, mmu-miR-9-5p
